Organism: Saccharomyces cerevisiae S288C
Source: Saccharomyces Genome Database phenotype annotations

Genes whose perturbation gives this phenotype (28):
- DCK1 (guanine nucleotide exchange factor DCK1): null, classical genetics PMID:25598154
- MCM5 (MCM DNA helicase complex subunit MCM5): null, heterozygous diploid, slight increase in resistance to cell wall stress induced by Congo red PMID:37907194
- LRG1 (GTPase-activating protein LRG1): null, classical genetics PMID:11713681
- POR1 (porin POR1): null, classical genetics, increased resistance relative to wt PMID:30184078
- PSF3 (DNA replication protein PSF3): null, heterozygous diploid, slight increase in resistance to cell wall stress induced by Congo red PMID:37907194
- MCM2 (MCM DNA helicase complex subunit MCM2): null, heterozygous diploid, slight increase in resistance to cell wall stress induced by Congo red PMID:37907194
- MUB1 (MYND-type zinc finger protein MUB1): null, classical genetics, increased resistance to Congo red relative to wt PMID:40165610
- SLD5 (DNA replication protein SLD5): null, heterozygous diploid, increase in resistance to cell wall stress induced by Congo red PMID:37907194
- ALG12 (dolichyl-P-Man:Man(7)GlcNAc(2)-PP-dolichol alpha-1,6-mannosyltransferase): null, classical genetics PMID:24391512
- BST1 (Bst1p): null, classical genetics PMID:24391512
- MCM4 (MCM DNA helicase complex subunit MCM4): null, heterozygous diploid, slight increase in resistance to cell wall stress induced by Congo red PMID:37907194
- RCR1 (Rcr1p): overexpression, classical genetics PMID:15590673
- GUP1 (O-acyltransferase): null, classical genetics, more resistant than wt; a Δpil1 Δgup1 double mutant is unable to grow in the presence of CR; growth  PMID:33355361
- HSP150 (heat shock protein HSP150): overexpression, classical genetics PMID:26270963
- FPS1 (Fps1p): null, homozygous diploid PMID:23065846
- YCX1 (Ycx1p): null, classical genetics PMID:36965615
- MOT3 (Mot3p): gain of function, classical genetics PMID:19345193
- MCM6 (MCM DNA helicase complex subunit MCM6): null, heterozygous diploid, slight increase in resistance to cell wall stress induced by Congo red PMID:37907194
- PSF2 (DNA replication protein PSF2): null, heterozygous diploid, slight increase in resistance to cell wall stress induced by Congo red PMID:37907194
- CHS3 (chitin synthase CHS3): null, classical genetics, hyperresistant PMID:29189912
- TOS7 (Tos7p): overexpression, classical genetics PMID:33002606
- ISR1 (putative protein kinase ISR1): unspecified, classical genetics PMID:32579556
- MOH1 (Moh1p): null, classical genetics, null mutant is resistant to 100 μg/ml Congo red in contrast to wt which displays decreased resistanc PMID:42404825
- RIM9 (Rim9p): null, classical genetics PMID:33002606
- LMO1 (Lmo1p): null, classical genetics PMID:25598154
- PSF1 (DNA replication protein PSF1): null, heterozygous diploid, slight increase in resistance to cell wall stress induced by Congo red PMID:37907194
- MCM3 (MCM DNA helicase complex subunit MCM3): null, heterozygous diploid, slight increase in resistance to cell wall stress induced by Congo red PMID:37907194
- MCM1 (transcription factor MCM1): overexpression, classical genetics, increased resistance to Congo red relative to wt PMID:40165610

Phenotype: resistance to chemicals: increased (Congo Red)
Parent terms: is a resistance to chemicals: increased
